Tubulin polymerization-IN-74
Homo sapiens, Probes & Drugs

Targets (15):
- TUBA1A (tubulin alpha 1a): biochemical pActivity 4.82
- TUBA1B (tubulin alpha 1b): biochemical pActivity 4.82
- TUBA1C (tubulin alpha 1c): biochemical pActivity 4.82
- TUBA3C (tubulin alpha 3c): biochemical pActivity 4.82
- TUBA3E (tubulin alpha 3e): biochemical pActivity 4.82
- TUBA4A (tubulin alpha 4a): biochemical pActivity 4.82
- TUBB (tubulin beta class I): biochemical pActivity 4.82
- TUBB1 (tubulin beta 1 class VI): biochemical pActivity 4.82
- TUBB2A (tubulin beta 2A class IIa): biochemical pActivity 4.82
- TUBB2B (tubulin beta 2B class IIb): biochemical pActivity 4.82
- TUBB3 (tubulin beta 3 class III): biochemical pActivity 4.82
- TUBB4A (tubulin beta 4A class IVa): biochemical pActivity 4.82
- TUBB4B (tubulin beta 4B class IVb): biochemical pActivity 4.82
- TUBB6 (tubulin beta 6 class V): biochemical pActivity 4.82
- TUBB8 (tubulin beta 8 class VIII): biochemical pActivity 4.82
